Organism: Rattus norvegicus
Source: Gene Ontology annotations
Aspect: molecular function
Evidence codes: IDA direct assay; IEA electronic annotation; ISO sequence orthology

Genes annotated directly (2):
- Man2a1 (mannosidase, alpha, class 2A, member 1): enables, IDA PMID:1885615; IEA; ISO
- Man2a2 (mannosidase, alpha, class 2A, member 2): enables, IEA

GO term: mannosyl-oligosaccharide 1,3-1,6-alpha-mannosidase activity
Catalysis of the hydrolysis of the terminal (1->3)- and (1->6)-linked alpha-D-mannose residues in the mannosyl-oligosaccharide Man(5)(GlcNAc)(3).
Identifier: GO:0004572
Synonyms: mannosyl-oligosaccharide (1->3)-(1->6)-alpha-mannosidase activity; mannosyl-oligosaccharide (1->3,6)-alpha-mannosidase activity; mannosyl-oligosaccharide (1->3/6)-alpha-mannosidase activity
Parent terms: is a mannosyl-oligosaccharide mannosidase activity
